# protein-folding chaperone binding

Organism: Rattus norvegicus
Source: Gene Ontology annotations
Aspect: molecular function
Evidence codes: IBA biological aspect of ancestor; IDA direct assay; IEA electronic annotation; IPI physical interaction; ISO sequence orthology; ISS sequence or structural similarity

Binding to a chaperone protein, a class of proteins that bind to nascent or unfolded polypeptides and ensure correct folding or transport.

Genes annotated directly (34):
- St13 (ST13, Hsp70 interacting protein): enables, IPI with Hspa8 PMID:9528774
- Bag5 (BAG cochaperone 5): enables, IDA PMID:15603737; IEA; IBA; ISO
- Ogdh (oxoglutarate dehydrogenase): enables, IPI with Hspd1 PMID:9811814
- Tsacc (TSSK6 activating co-chaperone): enables, IEA; IBA; ISO
- Dnajb9 (DnaJ heat shock protein family (Hsp40) member B9): enables, ISS; IBA; ISO
- Atp7a (ATPase copper transporting alpha): enables, IPI with Atox1 PMID:23349186
- Bak1 (BCL2-antagonist/killer 1): enables, IPI with Hspd1 PMID:12070120
- Ficd (FIC domain protein adenylyltransferase): enables, ISS; ISO
- Gnb5 (G protein subunit beta 5): enables, ISS; ISO
- Tg (thyroglobulin): enables, IPI with Hspa5 PMID:11884402; IPI with Erp29 PMID:11884402
- Grn (granulin precursor): enables, ISS; ISO
- Bag1 (BAG cochaperone 1): enables, IEA; IBA
- Timm44 (translocase of inner mitochondrial membrane 44): enables, IPI with Hspa9 PMID:9538267; IEA; IBA
- Prnp (prion protein): enables, IPI with Dnajc5 PMID:16774738; IPI with Dnaja2 PMID:16774738
- Cdkn1b (cyclin-dependent kinase inhibitor 1B): enables, IPI with Hspa8 PMID:10198213
- Mapt (microtubule-associated protein tau): enables, IPI with UniProtKB:Q91YN9 (occurs in hippocampal neuron; occurs in cerebral cortex neuron) PMID:19228967; ISO
- Bax (BCL2 associated X, apoptosis regulator): enables, IPI with Hspd1 PMID:12070120; IEA; ISO
- Hspe1 (heat shock protein family E (Hsp10) member 1): enables, ISS; IBA; ISO
- Hspa2 (heat shock protein family A (Hsp70) member 2): enables, IPI with UniProtKB:Q91YN9 (occurs in hippocampal neuron; occurs in cerebral cortex neuron) PMID:19228967
- Sgtb (small glutamine rich tetratricopeptide repeat co-chaperone beta): enables, IPI with Hspa8 PMID:12878599
- Stip1 (stress-induced phosphoprotein 1): enables, IPI with Hspa8 PMID:9528774
- Sdf2l1 (stromal cell-derived factor 2-like 1): enables, IDA PMID:23444373
- Cdc37 (cell division cycle 37, HSP90 cochaperone): enables, IPI with RGD:1347335 PMID:16335536
- Dnaja1 (DnaJ heat shock protein family (Hsp40) member A1): enables, ISS; IBA; IEA; ISO
- Ctsc (cathepsin C): enables, IPI with Hspa8 (occurs in liver) PMID:18307834
- Lbr (lamin B receptor): enables, IPI with UniProtKB:P05221 PMID:8486604
- Stub1 (STIP1 homology and U-box containing protein 1): enables, IPI with UniProtKB:Q91YN9 PMID:19228967; IEA; ISO
- Tfrc (transferrin receptor): enables, IPI with Hspa8 PMID:11133993
- Erp29 (endoplasmic reticulum protein 29): enables, IPI with Hspa5 PMID:9714535; IBA
- Sod1 (superoxide dismutase 1): enables, ISS; IEA; ISO
- Atp1a1 (ATPase Na+/K+ transporting subunit alpha 1): enables, IDA PMID:18768923; ISO
- Hspa9 (heat shock protein family A (Hsp70) member 9): enables, IPI with Grpel1 PMID:9694873
- Dlst (dihydrolipoamide S-succinyltransferase): enables, IPI with Hspd1 PMID:9811814
- Stmn3 (stathmin 3): enables, IPI with Clu PMID:16038898

Genes annotated directly: enables, IBA; IEA; ISO (5):
Dnajb5 Dnajb7 Pfdn6 Dnajb4 Fnip1

Genes annotated directly: enables, IEA; ISO (27):
Ahsa1, Amfr, Atp1a2, Bag2, Bag3, Bin1, Birc2, Dnajb1, Dnajb2, Dnajc1, Dnajc10, Fgb, Hes1, Hspb6, Ksr1, Mlec, Pacrg, Prkn, Rnf207, Sacs, Slc12a2, Slc25a17, Syvn1, Tert, Timm10,
Timm9, Wrap53

Genes annotated directly: enables, ISO (25):
- Ahr (aryl hydrocarbon receptor)
- Alb (albumin)
- App (amyloid beta precursor protein)
- Atp1a3 (ATPase Na+/K+ transporting subunit alpha 3)
- Birc5 (baculoviral IAP repeat-containing 5)
- Cdc25a (cell division cycle 25A)
- Cftr (CF transmembrane conductance regulator)
- Clu (clusterin)
- Cp (ceruloplasmin)
- Dnaja4 (DnaJ heat shock protein family (Hsp40) member A4)
- Dnajc9 (DnaJ heat shock protein family (Hsp40) member C9)
- Fnip2 (folliculin interacting protein 2)
- Get4 (guided entry of tail-anchored proteins factor 4)
- Hspa8 (heat shock protein family A (Hsp70) member 8)
- Hyou1 (hypoxia up-regulated 1)
- Lrp2 (LDL receptor related protein 2)
- Mdh2 (malate dehydrogenase 2)
- Pdpn (podoplanin)
- Plg (plasminogen)
- Scarb2 (scavenger receptor class B, member 2)
- Tp53 (tumor protein p53)
- Tsc1 (TSC complex subunit 1)
- Tuba1a (tubulin, alpha 1A)
- Usp13 (ubiquitin specific peptidase 13)
- Vwf (von Willebrand factor)

Genes annotated directly: enables, IEA (7):
Ahsa2, Bag4, Dnaaf6, Grpel1, Grpel2, Hscb, Sugt1

Genes annotated directly: enables, IBA; ISO (6):
- Dnajc3 (DnaJ heat shock protein family (Hsp40) member C3)
- Dnajb6 (DnaJ heat shock protein family (Hsp40) member B6)
- Dnaja2 (DnaJ heat shock protein family (Hsp40) member A2)
- Ubl4a (ubiquitin-like 4A)
- Hspd1 (heat shock protein family D (Hsp60) member 1)
- Dnajb8 (DnaJ heat shock protein family (Hsp40) member B8)

Genes annotated directly: enables, IBA (6):
- Hspd1l2 (heat shock protein family D (Hsp60) member 1 like 2)
- Dnajb3 (DnaJ heat shock protein family (Hsp40) member B3)
- Ptges3 (prostaglandin E synthase 3)
- Hspd1l1 (heat shock protein family D (Hsp60) member 1 like 1)
- Pfdn6-ps1 (prefoldin subunit 6, pseudogene 1)
- ENSRNOG00000065699

Further genes annotated to more specific terms (38):
- Ago2 (argonaute RISC catalytic component 2)
- Bag6 (BAG cochaperone 6)
- Cd24 (CD24 molecule)
- Cdk1 (cyclin-dependent kinase 1)
- Creb1 (cAMP responsive element binding protein 1)
- Cyp1a1 (cytochrome P450, family 1, subfamily a, polypeptide 1)
- Cyp27a1 (cytochrome P450, family 27, subfamily a, polypeptide 1)
- Cyp2b1 (cytochrome P450, family 2, subfamily b, polypeptide 1)
- Cyp2e1 (cytochrome P450, family 2, subfamily e, polypeptide 1)
- Dmp1 (dentin matrix acidic phosphoprotein 1)
- Dnaja3 (DnaJ heat shock protein family (Hsp40) member A3)
- Dnajb12 (DnaJ heat shock protein family (Hsp40) member B12)
- Dnajb14 (DnaJ heat shock protein family (Hsp40) member B14)
- Dnajc18 (DnaJ heat shock protein family (Hsp40) member C18)
- Dnajc2 (DnaJ heat shock protein family (Hsp40) member C2)
- Dnajc8 (DnaJ heat shock protein family (Hsp40) member C8)
- Dnlz (DNL-type zinc finger)
- Drc9 (dynein regulatory complex subunit 9)
- Ern1 (endoplasmic reticulum to nucleus signaling 1)
- Fgf1 (fibroblast growth factor 1)
- Fkbp1a (FKBP prolyl isomerase 1A)
- Gpr37 (G protein-coupled receptor 37)
- Hdac8 (histone deacetylase 8)
- Hikeshi (heat shock protein nuclear import factor hikeshi)
- Mettl21a (methyltransferase 21A, HSPA lysine)
- Mir155hg (Mir155 host gene)
- Mvd (mevalonate diphosphate decarboxylase)
- Nod2 (nucleotide-binding oligomerization domain containing 2)
- Nr3c1 (nuclear receptor subfamily 3, group C, member 1)
- Nup62 (nucleoporin 62)
- Pglyrp1 (peptidoglycan recognition protein 1)
- Ppef2 (protein phosphatase with EF-hand domain 2)
- Ppid (peptidylprolyl isomerase D)
- Ppp5c (protein phosphatase 5, catalytic subunit)
- Rps3 (ribosomal protein S3)
- Rps3l1 (ribosomal protein S3 like 1)
- Snca (synuclein alpha)
- Stau2 (staufen double-stranded RNA binding protein 2)

Identifier: GO:0051087
Synonyms: chaperone protein binding
Parent terms: is a protein binding
Child terms with annotated genes: Hsp70 protein binding (62)
